Gene list: Kidney-L2-Parietal Epithelial
Species: Homo sapiens
Database: Enrichr library Azimuth 2023
Set type: marker genes of a cell type
Resource: https://azimuth.hubmapconsortium.org/

Genes (9):
- ALDH1A2 (aldehyde dehydrogenase 1 family member A2)
- CFH (complement factor H)
- CLDN1 (claudin 1)
- ENTREP2 (endosomal transmembrane epsin interactor 2)
- KCNT2 (potassium sodium-activated channel subfamily T member 2)
- KLRG2 (killer cell lectin like receptor G2)
- LINC01435 (long independently transcribed non-coding RNA 1435)
- RBFOX1 (RNA binding fox-1 homolog 1)
- SLC4A11 (solute carrier family 4 member 11)
